GO term: insulin receptor binding
Species: Homo sapiens
Database: Gene Ontology annotations
Description: Binding to an insulin receptor.
Identifier: GO:0005158
Parent terms: is a signaling receptor binding
Aspect: molecular function
Evidence codes: IBA biological aspect of ancestor; IDA direct assay; IEA electronic annotation; IPI physical interaction; ISS sequence or structural similarity; NAS non-traceable author statement; TAS traceable author statement

Genes annotated directly (20):
- A0A2R8Y747: enables, IBA
- APP (amyloid beta precursor protein): enables, IPI with INSR (part of insulin receptor signaling pathway) PMID:19406747
- CCDC88A (coiled-coil and HOOK domain protein 88A): enables, IPI with INSR PMID:25187647
- ENPP1 (ectonucleotide pyrophosphatase/phosphodiesterase 1): enables, IDA PMID:7830796
- GRB10 (growth factor receptor bound protein 10): enables, ISS; IBA; IEA; ISS PMID:15664450
- IGF1 (insulin like growth factor 1): enables, IPI with INSR PMID:8452530; IEA
- IGF1R (insulin like growth factor 1 receptor): enables, IDA PMID:8452530
- IGF2 (insulin like growth factor 2): enables, IPI with INSR (part of insulin receptor signaling pathway) PMID:12138094
- INS (insulin): enables, IDA PMID:7556975; IPI with INSR PMID:8452530; IDA PMID:9667398; IBA
- INS-IGF2 (INS-IGF2 readthrough): enables, IBA
- INSL3 (insulin like 3): enables, TAS PMID:8253799
- IRS1 (insulin receptor substrate 1): enables, IPI with INSR PMID:7493946; IPI with INSR PMID:7537849; IEA
- PHIP (PHIP subunit of CUL4-Ring ligase complex): enables, NAS PMID:11018022
- PIK3R1 (phosphoinositide-3-kinase regulatory subunit 1): enables, IPI with INSR PMID:7537849
- PTPN11 (protein tyrosine phosphatase non-receptor type 11): enables, IPI with INSR PMID:7493946
- SHC1 (SHC adaptor protein 1): enables, IPI with INSR PMID:7537849
- SNX1 (sorting nexin 1): enables, IDA PMID:9819414; IEA
- SNX2 (sorting nexin 2): enables, IDA PMID:9819414; IEA
- SNX4 (sorting nexin 4): enables, IDA PMID:9819414
- SORBS1 (sorbin and SH3 domain containing 1): enables, IDA PMID:11374898

Genes annotated directly: enables, IEA (4):
IRS2 IRS4 PTPN1 LMBRD1

Complexes and other annotated entities (2):
- Amyloid-beta protein 42 oligomeric complex: enables, IPI with INSR (part of insulin receptor signaling pathway) PMID:19406747
- Insulin complex: enables, IDA PMID:7556975
